Organism: Homo sapiens
Source: Probes & Drugs

Targets (7):
- RORC (RAR related orphan receptor C): biochemical pActivity 4.75
- ALDH1A1 (aldehyde dehydrogenase 1 family member A1): biochemical pActivity 4.4
- PKM (pyruvate kinase M1/2): biochemical pActivity 4.55
- POLB (DNA polymerase beta): biochemical pActivity 4.65
- FFP: biochemical pActivity 4.45
- TGR: biochemical pActivity 4.85
- TSHR (thyroid stimulating hormone receptor): biochemical pActivity 4.4

Compound: WAY-333201
